Organism: Homo sapiens
Source: Harmonizome dataset Pathway Commons Protein-Protein Interactions
Set type: interacting protein
Association: protein-protein associations from low-throughput or high-throughput protein-protein interaction data
Measurement: association by data aggregation

Genes (374):
ZNF121, PSMA7, TOP1, ITGA5, CRTAP, SERPINA1, MOGS, RNGTT, GANAB, GTF3C4, PLA2G15, PSMB4, RFC2, EEF1G, WDR77, TUBGCP2, OAT, PSMC6, PSAP, CTSB, STT3B, SKP1, HSPD1, RFC5, TXNDC5,
ARF4, SLIT2, LNPEP, GCN1, SLC3A2, ETFA, TCP1, EIF3E, CDK1, WDR6, VPS37C, LAMC1, NUP133, GNS, ACP2, PIK3R1, MAGED2, TOP2A, PTGES2, SLC25A12, MAX, ITGAV, UBR2, IPO13, MCM7,
SQOR, MAN2B1, GPRASP2, IDH3B, EIF4A1, MAPKAP1, DDX1, NRF1, HACE1, MSH6, PLK1, ZNF281, CTSD, ALDH18A1, HTT, COPB1, CLPTM1, P4HTM, PPP6C, ARHGEF2, CDK9, HEXA, PIGR, SMARCA5, M6PR,
ALDH1B1, RANBP2, LONP1, PPP5C, BIN1, STT3A, GTF3C2, TLK2, HASPIN, DYNC1H1, A2M, SCARB2, MYO9A, EIF4ENIF1, NUP153, ECE1, RAC2, MMS19, FANCD2, IQGAP2, RPP30, MARS1, IQSEC1, EP400, RAF1,
HACL2, TUBB, TREML2, CD276, GBA1, ATP1A1, CUL3, PSMC3, PDIA3, ATP1B3, PLOD2, PALD1, XRCC5, NOMO1, LAMP2, DNAJA1, H2BC13, KPNA4, HELLS, SQSTM1, HSPA13, TMPO, AKAP8L, TSPEAR, PLXNB2,
XRCC6, MARCKS, TRIM28, ATP6AP1, PSMA1, BTD, UBE3C, SIAE, ATP5MF, NDUFA5, PODXL2, IDH3G, HYOU1, MYBBP1A, P4HA2, DPM1, EFTUD2, EIF3I, PIGS, RPN1, PSMD3, CCN1, FBN1, POLR2A, CCT3,
IGF2R, STOM, TTC27, ASS1, CSE1L, DDX52, HDAC2, FBL, TUBB4A, RFC3, NCSTN, SSR4, SEL1L, SLC25A13, IGF2BP2, LRPPRC, DDX3X, POFUT4, PTGES3, CALU, PSMA4, FKBP9, MYO5C, TBL1XR1, PSMB5,
YWHAQ, DDX20, CHD4, DNAJA3, NISCH, MSH2, PSMC2, ERO1A, PIK3R3, CFTR, CCDC47, SMC4, SMARCC1, SEC61A1, TRMT61B, PSMB1, CD36, FBXW8, PPP1CA, IRAK1, L1CAM, BSG, LMNA, RCN1, ADGRE5,
FDFT1, DPP7, SUN2, SHOC2, RNH1, SSR1, SMC2, EMC1, CCT5, GAA, IPO4, ITGB1, SARS1, ITGA3, SPTLC1, TUBB6, PLOD3, COL5A1, AIP, NUP210, IGF2BP1, HNRNPK, FOLR1, DSG1, SCARB1,
HDAC1, TRMT1L, CACYBP, TUBA1A, NEK9, GTF2I, BTN2A1, LAMA5, LGALS3BP, YWHAG, FAM27E3, MAGED1, IDH3A, TXNDC15, NCEH1, TFRC, SMN2, NUCLEOLIN, TPBG, MYO9B, DIMT1, NDUFA8, DHX15, SUCLG1, HDAC10,
YWHAZ, USP9X, MLF2, TPP1, PPT1, YWHAB, FBXW7, ASAH1, CHTF18, SLC25A11, GCDH, AKAP8, NDUFS1, PSMD2, BCR, ACOT8, LAMP1, NDUFS3, ATP2A2, GLMP, HADHB, HSPB1, HSPH1, COPG2, YWHAE,
GBF1, MRPS34, IPO7, ARAF, PSMC4, RCN2, GTF3C1, GUSB, WWOX, COLGALT1, PCBP1, HUWE1, UBL4A, APMAP, PTPN14, KPNA2, PIGT, YWHAH, XPO5, IRF7, TRMT2A, CCT2, HNRNPA0, PSME4, ELAVL1,
TMX3, NPC1, C1QBP, IRS4, PSMA5, FKBP5, MYC, U2SURP, TUBA4A, PSMA2, IPO9, MRPS22, RPN2, CD109, CEPT1, P3H1, KPNB1, PLOD1, CCT8, DNASE2, PSMD4, NONO, MSH3, PELO, XPOT,
CLPB, CLN5, XRN1, PSMC1, TRRAP, AASS, CCT4, PIK3R2, PCYOX1, NDUFS2, ARL1, EYS, UBC, DNAJA2, SNRNP200, RUVBL1, SLC25A1, CCT6A, CLU, IQGAP3, TUBG1, HIGD1A, ELP1, GTF3C3, CD44,
LTN1, PXN, ABCB7, PSMB3, POLR2B, SUMF1, SGSH, POLD1, POLE, FKBP10, ERCC3, DNAJB6, PSMA3, SETD3, PRPF6, ATP5F1C, ACTL6A, HNRNPF, PRKDC, NOP56, RUVBL2, COPG1, XPO1, ADNP

Set: P4HA1
prolyl 4-hydroxylase, alpha polypeptide I. This gene encodes a component of prolyl 4-hydroxylase, a key enzyme in collagen synthesis composed of two identical alpha subunits and two beta subunits. The encoded protein is one of several different types of alpha subunits and provides the major part of the catalytic site of the active enzyme. In collagen and related proteins, prolyl 4-hydroxylase catalyzes the formation of 4-hydroxyproline that is essential to the proper three-dimensional folding of newly synthesized procollagen chains. Alternatively spliced transcript variants encoding different isoforms have been described. [provided by RefSeq, Jul 2008] (NCBI Entrez Gene Database, 5033)
Link: http://www.ncbi.nlm.nih.gov/gene/5033
